Gene set: SP in primary auditory cortex
Species: Homo sapiens
Database: Harmonizome dataset Allen Brain Atlas Prenatal Human Brain Tissue Gene Expression Profiles
Set type: tissue
Association: gene-tissue associations by differential expression of gene across tissues
Measurement: gene expression by microarray

High expression (447):
FOXN3-AS2, CDH3, LINC02907, ETV6, MEIOC, MYO1E, MYH13, PXYLP1, LOC400943, TMEM171, ARMH4, STARD5, RPTOR, KRT35, IVNS1ABP, OR2L8, PATL2, NKX2-8, BACE2, OSBPL6, CDC42BPA, ZDHHC22, DKK1, PAPPA2, KRTAP11-1,
CRY2, ATP2B2, PPP4R1L, CSF2RB, SLC17A3, KCNB2, TMC3, HOXA7, KCNA1, DEFB118, TRPM3, SPSB1, ARL17A, KRABD3, FAM181B, HOXB9, LINC00615, SIK1, MOGAT3, FAM171A1, SPATA2, LOC100129291, POLR3G, OR5B17, BTBD18,
FAM106A, CD1B, CDH6, APOL1, NOP56P2, PLEKHA5, ESM1, PLEKHH2, NMT2, XPR1, SYT6, PPP1R1B, GLG1, LOC284648, USP6NL, SORCS1, LIPN, TMEM178A, PCDHB17P, PROM1, ADTRP, MYEOV, GHSR, PLPPR1, GRM6,
WNT7B, HHIPL2, ZNF585A, GSTA5, OR52K2, LOC100132240, NPTX1, FANCE, GPT, NLGN1, SERPINB2, GRIK3, ABCA8, XRCC3, HYLS1, MGC15885, MLIP, MYH1, FKBP5, HIGD1C, IFT140, TP53I11, SPOP, BAGE4, SNX29,
HIF3A, OR10H4, CYP26A1, LRRC4, SPRR1B, MYH2, XKR4, NUAK1, ZBTB45, ZBED2, OR4D10, AFDN-DT, MRPL37, BHMT, RFLNA, TLE4, AHRR, CDSN, ASCL5, GSTA2, LHB, SGMS1, CXCR2P1, SPEM1, STAC2,
HIVEP1, FGF18, RNF17, HAS3, LOC100129104, MGLL, BMP3, MYMK, CABP1, HOXB6, CELSR3, DEFB123, DRD1, B3GALT2, IGF2-AS, ZNF727, LOC100287704, LOC389332, PDZD2, PRSS16, SP7, SACK1B, NGFR, GSTA3, GRPR,
SULT2B1, SF3A3, VPS37B, FBXW7, IL4R, MYH4, SLC29A4, ABI3BP, CT47A11, MCAT, FAM90A1, HDGFL1, SCARB1, KRTAP5-9, TMEM74, KRTAP5-10, KCTD12, VTN, FBXL17, NXPH3, ARG1, RBPJP6, GSTA1, GJB7, STARD13,
CPLX3, BAIAP2, PCSK9, RBPJ, TAS2R45, KRT85, KRT32, KRTAP5-8, SCAF1, IL10RB, COL16A1, HS3ST4, KAT6B, OR1D2, ABCA2, LINC01140, ZNF445, LDAF1, PLBD2, LMO3, USP7, CIDEA, LOC646976, GRM3, DAP,
USP27X-DT, CLPS, CES4A, WDR87, IGF2BP2, ANKRD40CL, TAF1C, CLDN23, CASP16P, HCRTR2, IFITM5, RRN3P3, KDSR, ACTA1, CARMIL1, OCA2, CCDC71L, KCNF1, SPSB4, CAV3, MIOX, EMX1, NR6A1, PIK3C2G, YWHAH-AS1,
KHDRBS3, GHRHR, CCDC17, DSCAML1, XYLB, TCAM1P, ZNF385A, TGFBR1, ATP6V0E2, CTNND2, HOXD13, OR3A3, LMO7, RAPSN, DMRT2, ISLR, LRRTM4, ABCC3, MRPL40, MAS1L, EPB41L4A, CACNG3, MGC12916, UCN2, SLC35B2,
ASTN2, FMN1, ALDH3A1, C7orf25, RBPJL, FAM234B, NEU2, EHMT1, KIAA1217, TRAPPC2, REL, LOC100128843, ZNF814, PCDHGC5, ROCK2, SVOPL, NGEF, ADRA2A, FBXL16, ELFN2, FAM153B, CCT8, TSPAN1, ANKRD33B, ACVR1B,
GFOD1, KRTAP3-3, GPR37, KCNK9, MAGEA2, PMFBP1, DSPP, NANOG, NIPAL4, LEMD2, RSBN1L, TMEM86A, OGT, SYNE3, HECTD4, CPLX2, PARM1, UBTF, NT5DC1, OR7G3, SPANXN4, MYO18A, PINX1, ZKSCAN1, ANGPT4,
AGAP1, CCL22, ALOX12B, SLC18A1, GALR2, RBFOX1, KCNG3, SMCO4, GPR45, FAM170A, HNF1A, STKLD1, DCAF8L2, TBC1D10B, USP32P1, TSSK1B, SIPA1L1, ATP2C2, EFNA5, CACNG4, PIEZO2, MARCHF3, PLK5, NOTUM, NCEH1,
NKX1-2, TMPRSS13, ZFPM2, L1CAM, WDR37, IQSEC2, CEBPB, CRISPLD2, LRRC38, COL15A1, KAZN, SLC4A8, MICAL2, TMEM145, OR6N1, ASB16-AS1, HTR3D, TMEM121B, USPL1, CCL25, GUCY2GP, SLC26A6, SLC34A2, TMEM109, PRKCB,
RAB11FIP4, NR4A2, ALPG, ZNF548, KRTAP5-3, SOBP, DSCAM, TSTD2, EPB41L4A-AS1, SSX9P, NPIPB15, RYR2, DPP4, CNNM4, PRICKLE2, MGC16142, CLEC4M, AVPR1A, KRT34, OXLD1, ARMC8, ZACN, PLA2G7, SLC5A1, CD300LD-AS1,
NSUN5, KHDC3L, SEL1L3, GRIA3, TBC1D10A, AJAP1, GARNL3, STX19, ACAN, GUCA2B, AVPR2, TSHZ3, NUMB, CBS, CAV1, NPY, NPR3, HELZ2, GPATCH1, LOC340085, SLIT1, NFIB, ART3, CNPPD1, USP32P2,
TTLL12, SRP14P1, GPR157, KLHL29, VRK2, TIGAR, LOC727983, NXPE2, FAM47B, POLR2A, TM6SF1, GNRHR, COX7A1, ZSWIM3, AMZ1, PNMT, USP9X, WDR75, FAM153A, OR10V1, LINC01559, SSX3, OR2V2, MUCL1, KRTAP1-3,
FLJ30901, NFKB2, SOX5, NPS, SSBP3, ZNF213, FOXJ3, COX4I2, LCE2D, OR10P1, ANKRD50, DPP10, SPMIP9, VENTX, HS3ST5, DCLK2, PHACTR3, OR6Y1, IQCF3, MYO15A, PPP3R2, DNAAF8

Low expression (283):
ZBTB11-AS1, CBR4, SPACA6, PIK3R3, HSBP1, LOC645166, RAP1B, COPS9, IPO11, TRMT6, FAM149B1, DRC8, RETSAT, LOC729973, VASP, WEE2-AS1, SEC61B, NTF3, METTL8, DNAJB11, SMYD2, ZFAND4, FANK1, SRP14, IKBIP,
XIAP, TXNRD3, RBBP5, AGBL5, JAK1, PRADC1, DYNLT1, ZYG11A, FLVCR1-DT, MYL6, UBE2F, FAM185A, RELB, ALG11, SELENOH, C8G, FAM199X, TESMIN, TARS1, YTHDF3, ALDH16A1, APOO, TAMALIN, ASB1, ZNF432,
GLRX5, PRR16, RAN, OSR1, TCEANC2, RCCD1, RSPH3, CYP27C1, PCDH18, PRPS1L1, GABPB1, SERPINE1, GSG1, CEP44, MYLK4, REP15, PGK1, NOC3L, ARHGEF16, TXNDC17, MRPS15, SRA1, OTX2, FAM86C1P, TMEM47,
BEND7, CHIC2, NDUFB3, NDNF, GPBP1L1, GNS, NDUFA1, ATP5MF, CMPK2, PRDX5, ZNF684, GCLM, SPTLC3, DNASE1L1, ADPGK, PDE6B, SNRNP25, DNAAF5, HSD17B4, LOC285074, UBL5, KNSTRN, DNAJB9, VPS4B, RPS19BP1,
TMEM68, MYOT, NIPSNAP2, LOC732272, AKAP17A, SPATA13, MFSD11, FGFR1OP2, STAMBP, CAPZA1, FAM182B, CREM, TMTC2, SLC7A9, HSPE1, ZNF69, VDR, EDIL3, NUDT22, ANXA2P1, AK9, HINT1, TBX18, CEP43, CERS2,
PGRMC1, CELF2, OXR1, NAA50, UBE3C, PLIN4, SPIN4, TBX21, KLK5, CFAP44, C16orf95, ZNF717, PRMT3, FGF20, DMBX1, SCAMP1-AS1, CCDC25, EEA1, DPH3, DARS1, TMOD4, BRICD5, PDE5A, MIA, GAN,
PREB, RAB39A, INTU, CYP39A1, ICMT, LOC124685, GJB2, GPR107, MSANTD2, TIMM8B, NAPB, CRMA, TMEM230, SPCS2, CTSZ, SNRPG, ITPKC, INTS13, ZNF816, SCLY, SMIM15, KLKB1, TNFRSF11A, FZD1, FAM226A,
UQCC5, SLC9A3-OT1, DBF4, FHOD1, HDDC2, FAM114A1, NIBAN1, PKP3, ATP23, KPNA4, TP63, LINC00926, ADSL, C1orf122, NUDT15, IKBKE, CSN1S1, TPRXL, PCDHAC1, NDUFB2, UBE2NL, GSAP, PIGY, MXRA7, SWI5,
IPPK, NDUFB7, NR1H2, NUDT16L2P, KLHL12, PTPN21, SSR4P1, GADD45GIP1, COX6C, PAWR, LOC729722, RSPO4, OTUD5, SELENOV, IFT43, MKKS, DPPA3P2, NDUFAF8, ROMO1, TBCA, VSTM4, HAPSTR1, EDEM2, MORN2, LOC100131510,
TIMCC, SLC25A20, STN1, P4HA1, ST8SIA6, CYB561A3, RNF14, ATP6V1G1, MACIR, DNAJC25-GNG10, TMOD2, SNX24, LINC02145, RAB27A, TDRP, ANO10, SEC23IP, TRPM8, YES1, NUDT18, PRKAG1, NANP, TCFL5, LINC00896, TEAD1,
TRIM6, SEMA3D, AICDA, TMEM128, ASB9, ACE2, MGC16275, PHYH, GPCPD1, KCNH7, AEN, KCTD9P6, DNAI3, NDUFA2, CFL2, BTN2A2, TPGS2, TMA7, HSPD1, COX4I1, SEPHS1P4, ALDH4A1, CIAO2B, SYAP1, ARF6,
MSANTD4, ZNF320, SPMIP4, TMEM42, HNRNPU, ALG10B, MICU2, CEP20
